serine palmitoyltransferase complex
Homo sapiens, Gene Ontology annotations

A protein complex that catalyses the condensation of L-serine with palmitoyl-CoA to form 3-ketosphinganine, the sphingoid base which is the starting point for all sphingolipids. In bacteria the enzyme is a cytoplasmic homodimer, whereas in eukaryotes the enzyme is a multiprotein complex localised to the endoplasmic reticulum. The eukaryotic complex consists of catalytic components (SPTLC1, SPTLC2 and SPTLC3 in humans; LCB1 and LCB2 in S. cerevisiae) and regulatory components, which include activators (SPTSSA/SPTSSB in humans, TSC3 in S. cerevisiae) and negative regulators (ORMDL1/ORMDL2/ORMDL3 in humans, ORM1/2 in S. cerevisiae ).

Identifier: GO:0017059
Parent terms: is a palmitoyltransferase complex
Aspect: cellular component
Evidence codes: IBA biological aspect of ancestor; IDA direct assay; IEA electronic annotation; IPI physical interaction

Genes annotated directly (8):
- ORMDL1 (ORMDL sphingolipid biosynthesis regulator 1): part of, IBA
- ORMDL2 (ORMDL sphingolipid biosynthesis regulator 2): part of, IBA
- ORMDL3 (ORMDL sphingolipid biosynthesis regulator 3): part of, IDA PMID:20182505; IDA PMID:25691431; IBA
- SPTLC1 (serine palmitoyltransferase long chain base subunit 1): part of, IDA PMID:19416851; IPI PMID:19416851; IDA PMID:20182505; IDA PMID:25691431; 1 more
- SPTLC2 (serine palmitoyltransferase long chain base subunit 2): part of, IDA PMID:19416851; IPI PMID:19416851; IPI PMID:33558761; IBA; 1 more
- SPTLC3 (serine palmitoyltransferase long chain base subunit 3): part of, IDA PMID:17331073; IDA PMID:19416851; IPI PMID:19416851; IBA; 1 more
- SPTSSA (serine palmitoyltransferase small subunit A): part of, IDA PMID:19416851; IPI PMID:19416851; IPI PMID:33558761; IBA
- SPTSSB (serine palmitoyltransferase small subunit B): part of, IDA PMID:19416851; IPI PMID:19416851; IBA; IEA
